autosomal recessive nonsyndromic deafness 4
Mus musculus, Alliance of Genome Resources disease annotations

An autosomal recessive nonsyndromic deafness that has material basis in mutation in the SLC26A4 gene on chromosome 7q22.

Identifier: DOID:0110498
Synonyms: autosomal recessive deafness 4; AUTOSOMAL RECESSIVE NONSYNDROMIC HEARING LOSS 4; DFNB4; ENLARGED VESTIBULAR AQUEDUCT SYNDROME; FOXI1-RELATED CONDITION; neurosensory nonsyndromic recessive deafness 4
Parent terms: is a enlarged vestibular aqueduct; is a autosomal recessive nonsyndromic deafness
Evidence codes: IEA electronic annotation

Associated genes (3):
- Foxi1 (forkhead box I1): implicated via orthology, IEA based on FOXI1 (Hsa)
- Kcnj10 (potassium inwardly-rectifying channel, subfamily J, member 10): implicated via orthology, IEA based on KCNJ10 (Hsa)
- Slc26a4 (solute carrier family 26, member 4): implicated via orthology, IEA based on SLC26A4 (Hsa)
